delayed heart looping
Mus musculus (genes given as human orthologs), Harmonizome dataset MPO Gene-Phenotype Associations

late onset of the initiation and/or completion of looping of the primitive heart tube (Mammalian Phenotype Ontology, MP_0009328)

Link: http://www.informatics.jax.org/searches/Phat.cgi?id=MP:0009328
Set type: phenotype
Association: gene-phenotype associations from phenotyping studies of knockout mice
Measurement: association by various assays depending on phenotype

Genes (8):
CCDC160 FHOD3 FOXO1 GATA4 KIF3A PTPRJ TAL1 TBX3
